microRNA set: GO0060029 convergent extension involved in organogenesis
Species: Mus musculus
Database: miEAA, miRWalk GO mature

microRNAs (3):
- mmu-miR-223-3p
- mmu-miR-7b-5p
- mmu-miR-324-3p
